# Interneuron, Cerebral cortex

Organism: Mus musculus
Source: CellMarker 2.0
Tissue: Cerebral cortex
Condition: normal

Marker genes (4):
- Sst (somatostatin): experiment (PMID 34912114)
- Tac2 (tachykinin 2): experiment (PMID 34912114)
- Nxph1 (neurexophilin 1): experiment (PMID 34912114)
- Npy (neuropeptide Y): experiment (PMID 34912114)

Cell Ontology: CL:0000099
Papers: Individual human cortical progenitors can produce excitatory and inhibitory neurons. Nature 2021 (PMID 34912114)
